aldosterone metabolic process
Sus scrofa, Gene Ontology annotations

The chemical reactions and pathways involving aldosterone, a corticosteroid hormone that is produced by the zona glomerulosa of the adrenal cortex and regulates salt (sodium and potassium) and water balance.

Identifier: GO:0032341
Synonyms: aldosterone metabolism
Parent terms: is a aldehyde metabolic process; is a C21-steroid hormone metabolic process; is a mineralocorticoid metabolic process; is a primary alcohol metabolic process; is a ketone metabolic process; is a olefinic compound metabolic process
Child terms with annotated genes: aldosterone biosynthetic process (2)
Aspect: biological process
Evidence codes: IEA electronic annotation

Genes annotated directly (1):
- EDNRB (endothelin receptor type B): involved in, IEA

Further genes annotated to more specific terms (2):
CACNA1H CYP11B1
